PIGT
Homo sapiens, Harmonizome dataset Pathway Commons Protein-Protein Interactions

phosphatidylinositol glycan anchor biosynthesis, class T. This gene encodes a protein that is involved in glycosylphosphatidylinositol (GPI)-anchor biosynthesis. The GPI-anchor is a glycolipid found on many blood cells and serves to anchor proteins to the cell surface. This protein is an essential component of the multisubunit enzyme, GPI transamidase. GPI transamidase mediates GPI anchoring in the endoplasmic reticulum, by catalyzing the transfer of fully assembled GPI units to proteins. Alternatively spliced transcript variants encoding multiple isoforms have been observed for this gene. [provided by RefSeq, May 2012] (NCBI Entrez Gene Database, 51604)

Link: http://www.ncbi.nlm.nih.gov/gene/51604
Set type: interacting protein
Association: protein-protein associations from low-throughput or high-throughput protein-protein interaction data
Measurement: association by data aggregation

Genes (111):
- SLC3A2 (solute carrier family 3 member 2)
- VPS37C (VPS37C subunit of ESCRT-I)
- GNS (glucosamine (N-acetyl)-6-sulfatase)
- BTN2A1 (butyrophilin subfamily 2 member A1)
- PLOD2 (procollagen-lysine,2-oxoglutarate 5-dioxygenase 2)
- BSG (basigin (Ok blood group))
- SUMF1 (sulfatase modifying factor 1)
- GUSB (glucuronidase beta)
- NPC1 (NPC intracellular cholesterol transporter 1)
- SERPINA1 (serpin family A member 1)
- TFRC (transferrin receptor)
- DSG1 (desmoglein 1)
- NUP210 (nucleoporin 210)
- PPT1 (palmitoyl-protein thioesterase 1)
- SUN2 (Sad1 and UNC84 domain containing 2)
- STOM (stomatin)
- COL5A1 (collagen type V alpha 1 chain)
- SGSH (N-sulfoglucosamine sulfohydrolase)
- TMX3 (thioredoxin related transmembrane protein 3)
- SEL1L (SEL1L adaptor subunit of SYVN1 ubiquitin ligase)
- HYOU1 (hypoxia up-regulated 1)
- TPBG (trophoblast glycoprotein)
- ATP6AP1 (ATPase H+ transporting accessory protein 1)
- L1CAM (L1 cell adhesion molecule)
- PODXL2 (podocalyxin like 2)
- SSR1 (signal sequence receptor subunit 1)
- ATP1B3 (ATPase Na+/K+ transporting subunit beta 3)
- ITGAV (integrin subunit alpha V)
- CD44 (CD44 molecule (IN blood group))
- POFUT4 (protein O-fucosyltransferase 4)
- PIGR (polymeric immunoglobulin receptor)
- STT3A (STT3 oligosaccharyltransferase complex catalytic subunit A)
- TREML2 (triggering receptor expressed on myeloid cells like 2)
- ITGA3 (integrin subunit alpha 3)
- SCARB2 (scavenger receptor class B member 2)
- CRTAP (cartilage associated protein)
- PIGS (phosphatidylinositol glycan anchor biosynthesis class S)
- PLXNB2 (plexin B2)
- LGALS3BP (galectin 3 binding protein)
- CTSD (cathepsin D)
- PLA2G15 (phospholipase A2 group XV)
- COLGALT1 (collagen beta(1-O)galactosyltransferase 1)
- TUBA4A (tubulin alpha 4a)
- TSPEAR (thrombospondin type laminin G domain and EAR repeats)
- NRF1 (nuclear respiratory factor 1)
- APMAP (adipocyte plasma membrane associated protein)
- ITGA5 (integrin subunit alpha 5)
- TUBB4A (tubulin beta 4A class IVa)
- ECE1 (endothelin converting enzyme 1)
- TXNDC15 (thioredoxin domain containing 15)
- GLMP (glycosylated lysosomal membrane protein)
- CLPTM1 (CLPTM1 regulator of GABA type A receptor forward trafficking)
- MAN2B1 (mannosidase alpha class 2B member 1)
- HSPA13 (heat shock protein family A (Hsp70) member 13)
- NCSTN (nicastrin)
- UPF3A (UPF3A regulator of nonsense mediated mRNA decay)
- HEXA (hexosaminidase subunit alpha)
- PLAUR (plasminogen activator, urokinase receptor)
- P4HA1 (prolyl 4-hydroxylase subunit alpha 1)
- PIGU (phosphatidylinositol glycan anchor biosynthesis class U)
- ERO1A (endoplasmic reticulum oxidoreductase 1 alpha)
- GPAA1 (glycosylphosphatidylinositol anchor attachment 1)
- BTD (biotinidase)
- CD276 (CD276 molecule)
- CD36 (CD36 molecule (CD36 blood group))
- TAF1 (TATA-box binding protein associated factor 1)
- SCARB1 (scavenger receptor class B member 1)
- STT3B (STT3 oligosaccharyltransferase complex catalytic subunit B)
- IGF2R (insulin like growth factor 2 receptor)
- NCEH1 (neutral cholesterol ester hydrolase 1)
- ASAH1 (N-acylsphingosine amidohydrolase 1)
- GAA (alpha glucosidase)
- EMC1 (ER membrane protein complex subunit 1)
- CLN5 (CLN5 lysosomal BMP synthase)
- UBC (ubiquitin C)
- FOLR1 (folate receptor alpha)
- MARCKS (myristoylated alanine rich protein kinase C substrate)
- ADGRE5 (adhesion G protein-coupled receptor E5)
- NOMO1 (NODAL modulator 1)
- CD109 (CD109 molecule)
- LAMC1 (laminin subunit gamma 1)
- PCYOX1 (prenylcysteine oxidase 1)
- TUBB (tubulin beta class I)
- EYS (EGF-like photoreceptor maintenance factor)
- PSAP (prosaposin)
- FBN1 (fibrillin 1)
- P3H1 (prolyl 3-hydroxylase 1)
- TPP1 (tripeptidyl peptidase 1)
- PLOD1 (procollagen-lysine,2-oxoglutarate 5-dioxygenase 1)
- DNASE2 (deoxyribonuclease 2, lysosomal)
- LAMP2 (lysosome associated membrane protein 2)
- DPP7 (dipeptidyl peptidase 7)
- SETD3 (SET domain containing 3, actin N3(tau)-histidine methyltransferase)
- FKBP9 (FKBP prolyl isomerase 9)
- PIGK (phosphatidylinositol glycan anchor biosynthesis class K)
- PLOD3 (procollagen-lysine,2-oxoglutarate 5-dioxygenase 3)
- SUMO2 (small ubiquitin like modifier 2)
- HNF4A (hepatocyte nuclear factor 4 alpha)
- ADNP (activity dependent neuroprotector homeobox)
- LAMA5 (laminin subunit alpha 5)
- LNPEP (leucyl and cystinyl aminopeptidase)
- A2M (alpha-2-macroglobulin)
- ACP2 (acid phosphatase 2, lysosomal)
- M6PR (mannose-6-phosphate receptor, cation dependent)
- ITGB1 (integrin subunit beta 1)
- CLU (clusterin)
- LAMP1 (lysosome associated membrane protein 1)
- GBA1 (glucosylceramidase beta 1)
- P4HTM (prolyl 4-hydroxylase, transmembrane)
- FKBP10 (FKBP prolyl isomerase 10)
- SIAE (sialic acid acetylesterase)
